Organism: Homo sapiens
Source: Probes & Drugs

Targets (4):
- ADORA3 (adenosine A3 receptor): biochemical pActivity 7.04; cellular pActivity 8.05
- ADORA2B (adenosine A2b receptor): biochemical pActivity 5.96; cellular pActivity 6.0
- ADORA2A (adenosine A2a receptor): biochemical pActivity 8.05; cellular pActivity 8.06
- ADORA1 (adenosine A1 receptor): biochemical pActivity 6.43; cellular pActivity 6.05

Compound: GW-328267
